Organism: Macaca mulatta
Source: Gene Ontology annotations
Aspect: biological process
Evidence codes: IBA biological aspect of ancestor; IEA electronic annotation

Genes annotated directly (1):
- GP5 (glycoprotein V platelet): involved in, IBA; IEA

Genes annotated directly: involved in, IEA (7):
TLR4 SELP SVEP1 GP9 PLA2G4A PEAR1 GP1BB

GO term: positive regulation of platelet activation
Any process that increases the rate or frequency of platelet activation. Platelet activation is a series of progressive, overlapping events triggered by exposure of the platelets to subendothelial tissue.
Identifier: GO:0010572
Parent terms: is a regulation of platelet activation; is a positive regulation of cell activation
Regulates: positively regulates platelet activation
